Pathway: cytochrome c biogenesis
Species: Homo sapiens
Database: Biocyc, Enrichment Map gene sets
Identifier: PWY-8145

Genes (1):
- HCCS (holocytochrome c synthase)
